# BL1023 (INTS8)

Organism: Homo sapiens
Source: Harmonizome dataset NURSA Protein Complexes
Set type: protein complex
Association: protein-protein complex associations by identification of protein in complex recovered using IP-MS
Measurement: protein complex by immuno-precipitation followed by mass spectrometry

Genes (86):
ACTB, ACTC1, ACTL6A, ACTN4, AGTPBP1, ARID2, ATAD2, C7, CSTA, CSTF1, CSTF2, CSTF3, CUL4A, DCD, DDB1, DMXL2, DNM2, DSG1, EEF1A2, EIF4A2, EIF4A3, FASN, FHL2, FIP1L1, FLII,
FRG1, GANAB, GAPDH, H2AC18, H2AC8, H2BC10, HNRNPK, HNRNPU, HSP90AA1, HSP90AB1, HSP90B1, HSPA1B, HSPA1L, HSPA5, HSPA6, HSPA8, IQGAP1, JUP, KPNB1, LDHA, LRRFIP1, LUC7L, LUC7L3, MATR3, MVP,
MYH14, MYH9, NDRG1, NUMA1, PARP1, PCBP2, PCMT1, PFN1, PSMA1, PSMA3, PSMB5, PSMD2, PSME3, PTBP1, RDH14, RIF1, RPL28, RPLP1, RPS27A, RUVBL2, SQSTM1, SRP14, STAT3, TARDBP, TKT,
TPM3, TRIM28, TRIOBP, TUBA1B, TUBA3E, TUBB, TUBB4B, UBR5, VIM, WDHD1, XRCC6
